Organism: Mus musculus
Source: Gene Ontology annotations
Aspect: molecular function
Evidence codes: IBA biological aspect of ancestor; IDA direct assay; ISO sequence orthology

Genes annotated directly (4):
- Cyp4f14 (cytochrome P450, family 4, subfamily f, polypeptide 14): enables, ISO
- Cyp4a12a (cytochrome P450, family 4, subfamily a, polypeptide 12a): enables, IDA (occurs in liver) PMID:15313227; IBA; ISO
- Cyp4f40 (cytochrome P450, family 4, subfamily f, polypeptide 40): enables, ISO
- Cyp4f15 (cytochrome P450, family 4, subfamily f, polypeptide 15): enables, ISO

Genes annotated directly: enables, IBA; ISO (7):
- Cyp4a14 (cytochrome P450, family 4, subfamily a, polypeptide 14)
- Cyp4a32 (cytochrome P450, family 4, subfamily a, polypeptide 32)
- Cyp4a31 (cytochrome P450, family 4, subfamily a, polypeptide 31)
- Cyp4a10 (cytochrome P450, family 4, subfamily a, polypeptide 10)
- Cyp4a30b (cytochrome P450, family 4, subfamily a, polypeptide 30b)
- Cyp4a12b (cytochrome P450, family 4, subfamily a, polypeptide 12B)
- Cyp4a29 (cytochrome P450, family 4, subfamily a, polypeptide 29)

GO term: alkane 1-monooxygenase activity
Catalysis of the reaction: octane + reduced rubredoxin + O2 = 1-octanol + oxidized rubredoxin + H2O.
Identifier: GO:0018685
Synonyms: alkane 1-hydroxylase activity
Parent terms: is a oxidoreductase activity, acting on paired donors, with incorporation or reduction of molecular oxygen, reduced iron-sulfur protein as one donor, and incorporation of one atom of oxygen
